# PYRIDINE-2-CARBOTHIOIC ACID PHENYLAMIDE

Organism: Homo sapiens
Source: DGIdb

Targets (8):
- BAZ2B (bromodomain adjacent to zinc finger domain 2B): DTC
- BRCA1 (BRCA1 DNA repair associated): DTC
- CCR6 (C-C motif chemokine receptor 6): DTC
- KDM4A (lysine demethylase 4A): DTC
- NPC1 (NPC intracellular cholesterol transporter 1): DTC
- NPSR1 (neuropeptide S receptor 1): DTC
- RAB9A (RAB9A, member RAS oncogene family): DTC
- SMAD3 (SMAD family member 3): DTC
